nordazepam
Homo sapiens, DrugCentral

Targets (5):
- GABBR2 (gamma-aminobutyric acid type B receptor subunit 2): pIC50 8.027; gpcr
- GABRR2 (gamma-aminobutyric acid type A receptor subunit rho2): ion channel
- GABRB2 (gamma-aminobutyric acid type A receptor subunit beta2): pIC50 6.284; ion channel
- GABRG2 (gamma-aminobutyric acid type A receptor subunit gamma2): pIC50 6.284; ion channel
- GABRA1 (gamma-aminobutyric acid type A receptor subunit alpha1): pIC50 6.284; ion channel
